Organism: Homo sapiens
Source: Alliance of Genome Resources disease annotations
Evidence codes: IDA direct assay; IMP mutant phenotype

Associated genes (3):
- MET (MET proto-oncogene, receptor tyrosine kinase): implicated, IDA PMID:20019837
- PRKCA (protein kinase C alpha): implicated, IMP PMID:9474241
- STRAP (serine/threonine kinase receptor associated protein): implicated, IDA PMID:16778189

Further genes annotated to more specific terms (4):
- MICA (MHC class I polypeptide-related sequence A)
- PTPN13 (protein tyrosine phosphatase non-receptor type 13)
- CHRNA5 (cholinergic receptor nicotinic alpha 5 subunit)
- SLC7A5 (solute carrier family 7 member 5)

Disease: large cell carcinoma
A carcinoma that is composed of large, monotonous rounded or overtly polygonal-shaped cells with abundant cytoplasm.
Identifier: DOID:4552
Synonyms: large cell carcinomas
Parent terms: is a carcinoma
Child terms with annotated genes: large cell neuroendocrine carcinoma (1); lung large cell carcinoma (4)
